Bacillus cereus ATCC 10987: curated Gene Ontology annotations
Source: UniProt-GOA
Evidence codes: EXP inferred from experiment; IPI physical interaction; ISS sequence or structural similarity

L-tryptophan catabolic process (biological process, GO:0006569)
- kynB (Kynurenine formamidase): involved in, ISS
- kynA (Tryptophan 2,3-dioxygenase): involved in, ISS

cell redox homeostasis (biological process, GO:0045454)
- BCE_4227 (Bacilliredoxin BCE_4227): involved in, ISS
- BCE_2233 (Bacilliredoxin BCE_2233): involved in, ISS

glycerol metabolic process (biological process, GO:0006071)
- glpK (Glycerol kinase): involved in, ISS

bacterial nucleoid (cellular component, GO:0043590)
- cshA (DEAD-box ATP-dependent RNA helicase CshA): located in, ISS

ATP binding (molecular function, GO:0005524)
- cshA: enables, ISS

GTPase activity (molecular function, GO:0003924)
- tubZ (Tubulin-like protein TubZ): enables, EXP PMID:22847006

L-tryptophan 2,3-dioxygenase activity (molecular function, GO:0004833)
- kynA: enables, ISS

RNA binding (molecular function, GO:0003723)
- cshA: enables, ISS

RNA helicase activity (molecular function, GO:0003724)
- cshA: enables, ISS

arylformamidase activity (molecular function, GO:0004061)
- kynB: enables, ISS

glycerol kinase activity (molecular function, GO:0004370)
- glpK: enables, ISS

glycine-tRNA ligase activity (molecular function, GO:0004820)
- glyQS (Glycine--tRNA ligase): enables, ISS

heme binding (molecular function, GO:0020037)
- kynA: enables, ISS

homoserine O-acetyltransferase activity (molecular function, GO:0004414)
- metAA (Homoserine O-acetyltransferase): enables, EXP PMID:18216013

identical protein binding (molecular function, GO:0042802)
- celB (Permease IIC component): enables, IPI with UniProtKB:Q72XQ0 PMID:21471968

protein dimerization activity (molecular function, GO:0046983)
- glyQS: enables, ISS

trans-L-3-hydroxyproline dehydratase activity (molecular function, GO:0050346)
- BCE_0994 (Trans-3-hydroxy-L-proline dehydratase): enables, EXP PMID:24980702
